NUP2
Saccharomyces cerevisiae, YeastEnrichr library PPI Hubs BioGRID 2018

Set type: interaction partners of the named gene

Genes (52):
ACT1 ARX1 ASF1 CCT6 CDC36 GSP1 HOG1 HOT1 HSP10 KAP122 KAP123 KAP95 LAS17 LOS1 LRS4 MLP1 MLP2 MSN5 NAB2 NAF1 NDJ1 NIC96 NMD5 NSP1 NUP1
NUP100 NUP116 NUP192 NUP42 NUP49 NUP57 NUP60 NUP84 PAB1 POP3 PSE1 RAD53 RPC82 RVB1 RVB2 SAM1 SAM50 SBP1 SMT3 SRM1 SRP1 SSA1 SSB1 TAF5 TOM1
ULP1 URB1
